# RNA-DNA hybrid ribonuclease activity

Organism: Escherichia coli K-12
Source: Gene Ontology annotations
Aspect: molecular function
Evidence codes: IBA biological aspect of ancestor; IDA direct assay; IEA electronic annotation

Catalysis of the endonucleolytic cleavage of RNA in RNA-DNA hybrids to 5'-phosphomonoesters.

Genes annotated directly (2):
- rnhA (ribonuclease HI): enables, IDA PMID:25903123; IDA PMID:4572736; IEA; IBA
- rnhB (RNase HII): enables, IDA PMID:10788800; IDA PMID:2172991; IEA; IBA

Identifier: GO:0004523
Synonyms: calf thymus ribonuclease H activity; ribonuclease H activity; RNase H activity
Parent terms: is a RNA endonuclease activity producing 5'-phosphomonoesters, hydrolytic mechanism
